Disease: OCULOGASTROINTESTINAL NEURODEVELOPMENTAL SYNDROME
Species: Homo sapiens
Database: Rat Genome Database disease ontology annotations
Description: This is a disease characterized by microphthalmia and/or coloboma in association with other congenital anomalies, including imperforate anus, horseshoe kidney, astructural cardiac defects, deafness, and severe developmental delay.
Identifier: DOID:9001664
Synonyms: CAPN15-related condition; OGIN
Parent terms: is a Neurodevelopmental Disorders; is a Eye Abnormalities
Evidence codes: IAGP association of genotype and phenotype

Genes annotated directly (1):
- CAPN15 (calpain 15): IAGP from ClinVar; IAGP from OMIM; IAGP from ClinVar PMID:25741868
